Organism: Homo sapiens
Source: Enrichr library Rare Diseases AutoRIF ARCHS4 Predictions
Set type: genes associated with a disease
Resource: https://amp.pharm.mssm.edu/geneshot/

Genes (200):
ABCB11, ABCB4, ABCC1, ACO1, ACOT12, ACSL1, ACSM5, ADH1A, ADH4, ADIPOR2, AFM, AGXT, AGXT2, AKR1C4, ALDH4A1, AMBP, ANG, ANGPTL3, ANO6, AOX1, APOA5, APOC1, APOC4-APOC2, APOF, ARG1,
ATF5, ATP13A3, BAAT, BLTP2, C3P1, C4BPA, C8A, C8B, C9, CERS2, CFB, CFH, CFHR1, CFHR2, CFHR3, CFHR4, CFHR5, CLUH, CMTR1, CNOT1, CPB2, CREG1, CTSZ, CYP2C8, CYP2C9,
CYP2D6, CYP2E1, CYP4A11, CYP8B1, DDX21, DHX37, DIAPH1, DNM2, DPYS, EIF3B, EIF4G1, EPHX1, ETF1, F13B, F9, FGA, FGB, FGL1, FLII, FMO3, FURIN, GANAB, GCN1, GLYAT, GPR84,
GSR, GYS2, HAO1, HAO2, HDGF, HDLBP, HEATR1, HIRA, HNRNPL, HP, HPD, HPR, HPX, HSD17B6, HSPA9, HUWE1, ICAM1, ILRUN, INCENP, INHBC, INSIG1, ISY1-RAB43, ITIH1, ITIH4, KDM5C,
KNG1, LAMP1, LONP1, LONRF3, LRPPRC, LRRC59, MAPKAPK2, MAT1A, MBL2, MOGS, MTHFD1, MTND4P20, MYBBP1A, MYO1E, NCAPD2, NFKB1, NFKB2, NOP14, NOP9, NPLOC4, NSUN2, NUP153, NUP188, NUP205, NUP210,
NUP98, ORM1, ORM2, OSGIN1, PAH, PC, PES1, PGD, PI4K2B, PIEZO1, PLAUR, PLG, PLGLB2, PON1, POR, PPIF, PRKDC, PRPF8, PTBP1, PTPN1, RAB35, RP4-608O15.3, RP5-966M1.6, RPN1, RPTOR,
SAA4, SDS, SEC61A1, SERPINA4, SERPINC1, SHMT1, SLC10A1, SLC1A5, SLC22A1, SLC22A7, SLC25A47, SLC2A2, SLC39A14, SLC43A3, SLC4A2, SLCO1B1, SMG5, SND1, SNX9, SQOR, SQSTM1, SRXN1, STEAP3, STIP1, SUPT6H,
SURF4, TBC1D2B, TDO2, TFRC, TICAM1, TJP2, TMBIM1, TMED5, TNIP1, TRAPPC10, TRIM25, TRIP10, TRIP12, U2AF2, UBE3C, UBR4, UGT1A4, UGT2B4, UGT2B7, UPF1, UROC1, VARS1, VTN, ZC3H12A, ZDHHC5

Set: Beriberi
